Disease: Myocardial Infarction
Organism: Homo sapiens
Source: DisGeNET, curated associations
Class: Disease or Syndrome
UMLS: C0027051

Associated genes (95):
- AGT (angiotensinogen): score 0.60; CTD; 2 papers
- CASP3 (caspase 3): score 0.60; CTD; 1 papers
- ACE (angiotensin I converting enzyme): score 0.60; CTD; 2 papers
- HMGB1 (high mobility group box 1): score 0.60; CTD; 1 papers
- IL1B (interleukin 1 beta): score 0.60; CTD; 3 papers
- MMP2 (matrix metallopeptidase 2): score 0.60; CTD; 2 papers
- MMP9 (matrix metallopeptidase 9): score 0.60; CTD; 2 papers
- NOS3 (nitric oxide synthase 3): score 0.60; CTD; 2 papers
- TGFB1 (transforming growth factor beta 1): score 0.60; CTD; 1 papers
- TNF (tumor necrosis factor): score 0.60; CTD; 2 papers
- NPPA (natriuretic peptide A): score 0.57; CTD; 2 papers
- GSK3B (glycogen synthase kinase 3 beta): score 0.56; CTD; 1 papers
- ICAM1 (intercellular adhesion molecule 1): score 0.56; CTD; 1 papers
- GATA4 (GATA binding protein 4): score 0.55; CTD; 1 papers
- CAT (catalase): score 0.54; CTD; 1 papers
- PPARGC1A (PPARG coactivator 1 alpha): score 0.54; CTD; 1 papers
- S100B (S100 calcium binding protein B): score 0.53; CTD; 1 papers
- SOD2 (superoxide dismutase 2): score 0.52; CTD; 1 papers
- BECN1 (beclin 1): score 0.52; CTD; 1 papers
- PLAU (plasminogen activator, urokinase): score 0.51; CTD; 6 papers
- PLN (phospholamban): score 0.51; CTD; 2 papers
- BCL2L1 (BCL2 like 1): score 0.50; CTD; 1 papers
- HSD11B2 (hydroxysteroid 11-beta dehydrogenase 2): score 0.50; CTD; 1 papers
- IL10 (interleukin 10): score 0.50; CTD; 2 papers
- LTA (lymphotoxin alpha): score 0.50; CTD; 2 papers
- MYH7 (myosin heavy chain 7): score 0.50; CTD; 1 papers
- PSMA6 (proteasome 20S subunit alpha 6): score 0.50; CTD; 1 papers
- MIAT (myocardial infarction associated transcript): score 0.50; CTD; 1 papers
- OLR1 (oxidized low density lipoprotein receptor 1): score 0.49; CTD; 2 papers
- PHACTR1 (phosphatase and actin regulator 1): score 0.49; CTD; 2 papers
- BRAP (BRCA1 associated protein): score 0.45; CTD; 1 papers
- MIA3 (MIA SH3 domain ER export factor 3): score 0.43; CTD; 1 papers
- SH2B3 (SH2B adaptor protein 3): score 0.42; CTD; 1 papers
- WDR12 (WD repeat domain 12): score 0.41; CTD; 2 papers
- APOE (apolipoprotein E): score 0.40; CTD; 1 papers
- BCL2 (BCL2 apoptosis regulator): score 0.40; CTD; 1 papers
- EPO (erythropoietin): score 0.40; CTD; 1 papers
- ESR1 (estrogen receptor 1): score 0.40; CTD; 1 papers
- F2 (coagulation factor II, thrombin): score 0.40; CTD; 3 papers
- F5 (coagulation factor V): score 0.40; CTD; 1 papers
- F7 (coagulation factor VII): score 0.40; CTD; 0 papers
- IL6 (interleukin 6): score 0.40; CTD; 2 papers
- ITGB3 (integrin subunit beta 3): score 0.40; CTD; 1 papers
- LGALS2 (galectin 2): score 0.40; CTD; 1 papers
- NR3C2 (nuclear receptor subfamily 3 group C member 2): score 0.40; CTD; 2 papers
- PLAT (plasminogen activator, tissue type): score 0.40; CTD; 33 papers
- REN (renin): score 0.40; CTD; 1 papers
- THBD (thrombomodulin): score 0.40; CTD; 2 papers
- TNNI3 (troponin I3, cardiac type): score 0.40; CTD; 1 papers
- TNFSF4 (TNF superfamily member 4): score 0.40; CTD; 0 papers
- P2RY12 (purinergic receptor P2Y12): score 0.40; CTD; 1 papers
- LGALS3 (galectin 3): score 0.39; CTD; 1 papers
- KIF6 (kinesin family member 6): score 0.39; CTD; 1 papers
- ATM (ATM serine/threonine kinase): score 0.38; CTD; 1 papers
- F13A1 (coagulation factor XIII A chain): score 0.38; CTD; 1 papers
- LRP8 (LDL receptor related protein 8): score 0.37; CTD; 0 papers
- HP (haptoglobin): score 0.36; CTD; 3 papers
- IL1RN (interleukin 1 receptor antagonist): score 0.36; CTD; 2 papers
- BAX (BCL2 associated X, apoptosis regulator): score 0.35; CTD; 2 papers
- KLK1 (kallikrein 1): score 0.35; CTD; 1 papers
- HSPA5 (heat shock protein family A (Hsp70) member 5): score 0.34; CTD; 1 papers
- NOS2 (nitric oxide synthase 2): score 0.34; CTD; 2 papers
- SOD1 (superoxide dismutase 1): score 0.34; CTD; 1 papers
- MIR145 (microRNA 145): score 0.34; CTD; 1 papers
- PAPPA (pappalysin 1): score 0.33; CTD; 1 papers
- TIMP2 (TIMP metallopeptidase inhibitor 2): score 0.33; CTD; 1 papers
- DDIT3 (DNA damage inducible transcript 3): score 0.32; CTD; 1 papers
- GCLC (glutamate-cysteine ligase catalytic subunit): score 0.32; CTD; 1 papers
- GCLM (glutamate-cysteine ligase modifier subunit): score 0.32; CTD; 2 papers
- TM6SF2 (transmembrane 6 superfamily member 2): score 0.32; CTD; 1 papers
- ACTA2 (actin alpha 2, smooth muscle): score 0.31; CTD; 1 papers
- CKM (creatine kinase, M-type): score 0.31; CTD; 2 papers
- PRKCE (protein kinase C epsilon): score 0.31; CTD; 1 papers
- SELL (selectin L): score 0.31; CTD; 1 papers
- NRIP1 (nuclear receptor interacting protein 1): score 0.31; CTD; 1 papers
- ADORA1 (adenosine A1 receptor): score 0.30; CTD; 1 papers
- ADORA3 (adenosine A3 receptor): score 0.30; CTD; 2 papers
- ATP1A1 (ATPase Na+/K+ transporting subunit alpha 1): score 0.30; CTD; 1 papers
- BAK1 (BCL2 antagonist/killer 1): score 0.30; CTD; 1 papers
- CKB (creatine kinase B): score 0.30; CTD; 1 papers
- CREB1 (cAMP responsive element binding protein 1): score 0.30; CTD; 1 papers
- CREM (cAMP responsive element modulator): score 0.30; CTD; 1 papers
- GGT1 (gamma-glutamyltransferase 1): score 0.30; CTD; 1 papers
- IFNA2 (interferon alpha 2): score 0.30; CTD; 1 papers
- LDHA (lactate dehydrogenase A): score 0.30; CTD; 1 papers
- PDE3A (phosphodiesterase 3A): score 0.30; CTD; 1 papers
- VDAC1 (voltage dependent anion channel 1): score 0.30; CTD; 1 papers
- DGKZ (diacylglycerol kinase zeta): score 0.30; CTD; 1 papers
- TNFRSF12A (TNF receptor superfamily member 12A): score 0.30; CTD; 1 papers
- KLF13 (KLF transcription factor 13): score 0.30; CTD; 1 papers
- MFF (mitochondrial fission factor): score 0.30; CTD; 1 papers
- DAB2IP (DAB2 interacting protein): score 0.30; CTD; 1 papers
- MIR125B2 (microRNA 125b-2): score 0.30; CTD; 1 papers
- MIR423 (microRNA 423): score 0.30; CTD; 1 papers
- MIR761 (microRNA 761): score 0.30; CTD; 1 papers
